# pancytopenia due to IKZF1 mutations

Organism: Homo sapiens
Source: GenCC gene-disease validity submissions

Genes (1):
- IKZF1 (IKAROS family zinc finger 1): strong (autosomal dominant, Ambry Genetics); definitive (autosomal dominant, ClinGen) PMID:7585946 PMID:8986714; definitive (autosomal dominant, Illumina) PMID:2892782 PMID:12871645; strong (autosomal dominant, Labcorp Genetics (formerly Invitae)) PMID:26981933 PMID:27939403; 2 more

Identifier: MONDO:0014810
